regulation of reactive oxygen species metabolic process
Rattus norvegicus, Gene Ontology annotations

Any process that modulates the frequency, rate or extent of reactive oxygen species metabolic process.

Identifier: GO:2000377
Synonyms: regulation of reactive oxygen species metabolism; regulation of ROS metabolic process
Parent terms: is a regulation of metabolic process
Regulates: regulates reactive oxygen species metabolic process
Child terms with annotated genes: regulation of hydrogen peroxide metabolic process (21); regulation of superoxide metabolic process (41); regulation of reactive oxygen species biosynthetic process (66); negative regulation of reactive oxygen species metabolic process (59); positive regulation of reactive oxygen species metabolic process (91)
Aspect: biological process
Evidence codes: IBA biological aspect of ancestor; IEA electronic annotation; IMP mutant phenotype; ISO sequence orthology; ISS sequence or structural similarity

Genes annotated directly (14):
- Tnf (tumor necrosis factor): acts upstream of or within, ISO | involved in, IEA; ISO
- Mir21 (microRNA 21): involved in, IMP (part of cellular response to oxidative stress; occurs in fetal cardiomyocyte) PMID:24676391; ISO
- Birc2 (baculoviral IAP repeat-containing 2): acts upstream of or within, ISO | involved in, IEA
- Ngfr (nerve growth factor receptor): involved in, IMP PMID:19457114
- Pdk3 (pyruvate dehydrogenase kinase 3): involved in, ISO
- Coq7 (coenzyme Q7, hydroxylase): involved in, IBA; ISO
- Aldh2 (aldehyde dehydrogenase 2 family member): involved in, IMP PMID:29589772
- Cyp1b1 (cytochrome P450, family 1, subfamily b, polypeptide 1): involved in, ISS; ISO
- Foxm1 (forkhead box M1): involved in, ISO
- Parl (presenilin associated, rhomboid-like): involved in, ISS; ISO
- Ripk1 (receptor interacting serine/threonine kinase 1): acts upstream of or within, ISO | involved in, IEA
- Snca (synuclein alpha): involved in, ISO
- Birc3 (baculoviral IAP repeat-containing 3): involved in, IEA
- Eif6 (eukaryotic translation initiation factor 6): involved in, ISS; ISO

Genes annotated directly: acts upstream of or within, ISO (8):
Foxo1 Ripk3 Atg5 Map3k7 Tusc2 Foxo3 Prcp Ier3

Genes annotated directly: involved in, IEA; ISO (7):
Arf4, Bco2, Lrrk2, Pid1, Pink1, Prkn, Rnf41

Further genes annotated to more specific terms (152):
Abcb7, Abcd1, Abcd2, Acod1, Acp5, Adcy10, Adgrb1, Ager, Agt, Agtr1a, Akr1c1, Akr1c3, Akt1, Alox12, Alox5, App, Arg2, Atox1, Atp7a, Bcr, Brca1, Ca3, Cbr1, Cbr1l1, Cbr1l2,
Ccn6, Cd177, Cd36, Cd36l1, Cdkn1a, Cflar, Clcn3, Clec7a, Coxfa4l2, Crp, Cryab, Ctns, Cxcl1, Cyba, Cycs, Dcxr, Dhfr, Dhrs4, Duoxa1, Duoxa2, Eef1a1, Egfr, Eif5a, Elavl1, Esr2,
F2, F2rl1, Fas, Fbln5, Fpr2, Fyn, G6pd, Gadd45a, Gch1, Gnai2, Gnai3, Grb2, Grin1, Gstp1, Hbp1, Hdac4, Hdac6, Hif1a, Hk2, Hp, Hspd1, Hvcn1, Il18, Il4, Ins2,
Insr, Itgam, Itgb2, Lcn2, Lep, LOC134486712, Mapk14, Mapt, Mfn2, Mir140, Mir181a-1, Mir181a2, Mir181c, Mir24-1, Mir24-2, Mir27b, Mir675, Mmp3, Mpv17l, Mt3, Mycn, Ncf2, Ndufc2, Nfe2l2, Nnt,
Nox1, Nox4, Noxa1, Nqo2, Ogt, Olr1, Park7, Pax2, Pdgfb, Pdgfrb, Pikfyve, Plau, Plcg2, Plin5, Pon3, Ppara, Prdx2, Prkcd, Prl, Ptgr1, Ptk2b, Rab27a, Rhoa, Romo1, Shc1,
Sirpa, Sirt1, Sirt2, Sirt3, Sirt5, Slc25a33, Slc5a3, Smarca4, Sod1, Sod2, Sphk2, Stat3, Syk, Tfap2a, Tgfb1, Tgfbr2, Thbs1, Tigar, Tlr4, Tlr6, Tp53, Tspo, Tyrobp, Ucp1, Vdac1,
Zc3h12a, Zfp13
